# regulation of DNA recombination

Organism: Homo sapiens
Source: Harmonizome dataset GO Biological Process Annotations 2025
Set type: biological process
Association: gene-biological process associations from curated gene annotations
Measurement: association by literature curation

Any process that modulates the frequency, rate or extent of DNA recombination, a DNA metabolic process in which a new genotype is formed by reassortment of genes resulting in gene combinations different from those that were present in the parents. (Gene Ontology, GO_0000018)

Genes (41):
- BLM (BLM RecQ like helicase)
- CHEK1 (checkpoint kinase 1)
- FIGNL1 (fidgetin like 1)
- H1-0 (H1.0 linker histone)
- H1-1 (H1.1 linker histone, cluster member)
- H1-10 (H1.10 linker histone)
- H1-2 (H1.2 linker histone, cluster member)
- H1-3 (H1.3 linker histone, cluster member)
- H1-4 (H1.4 linker histone, cluster member)
- H1-5 (H1.5 linker histone, cluster member)
- H1-6 (H1.6 linker histone, cluster member)
- H1-7 (H1.7 linker histone)
- H1-8 (H1.8 linker histone)
- IL10 (interleukin 10)
- IL4 (interleukin 4)
- IL7R (interleukin 7 receptor)
- KDM1A (lysine demethylase 1A)
- KPNA1 (karyopherin subunit alpha 1)
- KPNA2 (karyopherin subunit alpha 2)
- MRE11 (MRE11 double strand break repair nuclease)
- MSH2 (mutS homolog 2)
- MSH3 (mutS homolog 3)
- MSH6 (mutS homolog 6)
- POLR1B (RNA polymerase I subunit B)
- PPP4C (protein phosphatase 4 catalytic subunit)
- PPP4R2 (protein phosphatase 4 regulatory subunit 2)
- RAD50 (RAD50 double strand break repair protein)
- RAD51 (RAD51 recombinase)
- RAD51AP1 (RAD51 associated protein 1)
- RTEL1 (regulator of telomere elongation helicase 1)
- SETD2 (SET domain containing 2, histone lysine methyltransferase)
- SHLD2 (shieldin complex subunit 2)
- SIRT6 (sirtuin 6)
- SMARCAD1 (SNF2 related chromatin remodeling ATPase with DExD box 1)
- SPIDR (scaffold protein involved in DNA repair)
- SUPT6H (SPT6 homolog, histone chaperone and transcription elongation factor)
- TERF2IP (TERF2 interacting protein)
- TEX15 (testis expressed 15, meiosis and synapsis associated)
- USP51 (ubiquitin specific peptidase 51)
- ZCWPW1 (zinc finger CW-type and PWWP domain containing 1)
- ZNF365 (zinc finger protein 365)

Link: http://amigo.geneontology.org/amigo/term/GO:0000018
